Organism: Mus musculus
Source: UniBind robust binding sites (part 6 of 7)
Method: ChIP-seq peaks with a well-placed motif match, within 1000 bases of a transcription start site; from most of the collection's experiments

Genes with a site, most supported first, continued:
Gm7058, Tspan6, Xkrx, Cenpi, Taf7l, Gm15154, Gla, Hnrnph2, Armcx2, Bhlhb9, 5730412P04Rik, Bex3, Gm14997, Gm14999, Gm14998, Gm14996, Gm14995, Kir3dl2, Gm15006, Gm15005, Gm15004, Tceal1, Morf4l2, H2bw2, Fam199x,
ENSMUSG00000084118, 4933428M09Rik, Pwwp3b, Radx, Gm15013, Dnaaf6, Nup62cl, Prps1, Tsc22d3, ENSMUSG00000081408, Mid2, Psmd10, Atg4a, Gm15031, Tmem164, Ammecr1, Gm4760, Chrdl1, Pak3, Alg13, Amot, Gm15062, Htr2c, Lrch2, Vcf2,
Apex2, Pfkfb1, Tro, Gm27191, Fgd1, Tsr2, Gm15149, A230072E10Rik, Hsd17b10, Gpr173, 3010001F23Rik, Klf8, ENSMUSG00000083823, Sat1, Acot9, Ptchd1, Gm15156, Gm15172, ENSMUSG00000088301, Smpx, Klhl34, ENSMUSG00000082076, Rps6ka3, Map7d2, Sh3kbp1,
Phka2, ENSMUSG00000080983, Rai2, Gm15203, Ctps2, Gm7199, Rnf138rt1, Gm15224, Gpm6b, Egfl6, Gm1720, ENSMUSG00000081216, Mid1, Xkr4, ENSMUSG00000062588, Gm37079, Gm19026, Pcmtd1, ENSMUSG00000097797, Gm18299, Rrs1, Cpa6, ENSMUSG00000099183, Tram1, Lactb2,
Gm26273, ENSMUSG00000088943, Rdh10, Ube2w, Gm38342, Jph1, Gdap1, Gm28785, Gm20587, 6720483E21Rik, Khdc1a, ENSMUSG00000094926, Gm16328, Gm7658, ENSMUSG00000101468, B3gat2, Gm37862, Gm38198, Mir6342, ENSMUSG00000096829, Gm37999, Prim2, 1700001G17Rik, Gm3052, Gm28306,
ENSMUSG00000100280, ENSMUSG00000103521, Smim39, 1110002O04Rik, Gm38049, ENSMUSG00000102202, Arid5a, Kansl3, Fer1l5, Cnnm3, ENSMUSG00000089906, Tmem131, Mrpl30, Mitd1, Eif5b, Txndc9, Rev1, ENSMUSG00000102984, Aff3, Tbc1d8, ENSMUSG00000102471, ENSMUSG00000091937, Map4k4, Il1r2, Slc67a2,
Gm26352, Wdr75, Gm8357, Cavin2, Nabp1, Gm31812, Stat1, Gm23460, Gm5976, Osgepl1, Gm18800, Ccdc150, Gm34066, Pgap1, Coq10b, ENSMUSG00000103030, ENSMUSG00000087022, BC055402, Spats2l, Stradb, Trak2, ENSMUSG00000089276, ENSMUSG00000088973, ENSMUSG00000102549, ENSMUSG00000080800,
ENSMUSG00000085842, Nrp2, Gm37121, Cmklr2, ENSMUSG00000102140, Acadl, Gm16076, Gm28497, Atic, ENSMUSG00000093956, Rpl37a, Gm29186, ENSMUSG00000100444, ENSMUSG00000088666, Tns1, Rufy4, Arpc2, Aamp, Gm37503, Tmbim1, Cnot9, Gm16582, Mir375, Ankzf1, Atg9a,
Gm50472, Dnpep, Gm15179, Chpf, Tmem198, Rnf228, Gm37886, Cul3, Ccdc195, ENSMUSG00000100432, ENSMUSG00000094834, Gm28375, Gm29374, Gigyf2, Snorc, Ngef, Atg16l1, Usp40, Gm15375, Ugt1a9, ENSMUSG00000100908, C030007H22Rik, Agap1, ENSMUSG00000088775, ENSMUSG00000102009,
Gbx2, LOC102637806, ENSMUSG00000103978, Prlh, Lrrfip1, Ube2f, Scly, Hes6, Twist2, Gm29100, Or6b2b, Or9s14, Gm29483, ENSMUSG00000100781, Agxt, Mir6901, Pask, Ppp1r7, Farp2, Atg4b, Dtymk, Pdcd1, 4930598F16Rik, Gm53038, Gm20268,
Cdh20, Zcchc2, ENSMUSG00000100247, Bcl2, Kdsr, Vps4b, Serpinb12, ENSMUSG00000101220, ENSMUSG00000097648, Tsn, Gm26080, Tfcp2l1, Gm23497, Gm8321, Inhbb, Gm27184, Tmem185b, ENSMUSG00000090277, Tmem37, ENSMUSG00000081130, Htr5b, Gm29192, Mgat5, Dars1, Thsd7b,
Cd55b, Cd55os, Pfkfb2, Gm29427, Yod1, Mapkapk2, ENSMUSG00000089256, Ikbke, Rab29, Nucks1, Slc60a1, Cdk18, Gm29629, Rbbp5, 6030442K20Rik, Lrrn2, Gm38308, Gm28040, Golt1a, Kiss1, Chit1, Cyb5r1, Rabif, Gm26783, Gm37949,
Gm28892, Ube2t, ENSMUSG00000087721, Elf3, Timm17a, ENSMUSG00000102474, ENSMUSG00000054412, Nav1, Phlda3, Gpr25, Gm37799, ENSMUSG00000102738, Gm37045, 4930596I21Rik, 4933436E23Rik, ENSMUSG00000084532, Ska2l-ps, Hmcn1, ENSMUSG00000102095, Gm47995, ENSMUSG00000100551, Colgalt2, Nmnat2, Dhx9, Rgs16,
Gm29441, Ier5, Mr1, Acbd6, Gm37089, Cep350, ENSMUSG00000102833, Tor1aip2, Tdrd5, ENSMUSG00000103705, Gm37648, Abl2, ENSMUSG00000102961, Gm37802, Gm37682, Brinp2, Astn1, ENSMUSG00000073528, Tnn, Klhl20, ENSMUSG00000102817, ENSMUSG00000040323, 2810442N19Rik, Gm22434, Gorab,
Gm29500, Rpsa-ps1, Ntmt2, Sell, Slc19a2, Gm37411, Gm32391, Gm37184, Gm16550, Gm18186, Gm18407, Pogk, Fam78b, Gm37982, Mir6347, Gm37232, Tmco1, ENSMUSG00000088246, Gm37524, Gm37839, Gm37586, Uap1, Gm37748, Nos1ap, Pcp4l1,
Fcer1g, Ndufs2, Ppox, Gm37154, F11r, Kcnj10, Vsig8, Fcrl6, Or10j5, Aim2, Ifi211, Fmn2, Rgs7, Opn3, Chml, Wdr64, Pld5, Gm15423, Gm38146, Akt3, Zbtb18, Tfb2m, Cnst, Cdc42bpa, ENSMUSG00000104520,
Gm31728, Stum, ENSMUSG00000102219, Nvl, Trp53bp2, ENSMUSG00000073482, Gm37218, Tlr5, Gm38079, BC085271, Gm37223, 1700112H15Rik, ENSMUSG00000102158, C130074G19Rik, Lyplal1, Gm37272, Gm38155, Prox1os, Gm30725, Batf3, Atf3, Lpgat1, Slc30a1, 1700034H15Rik, ENSMUSG00000097416,
Rcor3, Hhat, A730013G03Rik, ENSMUSG00000100872, Gm31406, Utp25, Irf6, Lamb3, G0s2, Gm37942, Mir29c, Cr2, Plekhg1, Gm16148, Gm25515, Gm30570, Zbtb2, Gm21781, Vip, Rgs17, Lats1, Katna1, ENSMUSG00000081497, Tab2, Ust,
4930598N05Rik, Gm15568, Gm5177, Shprh, Stx11, Gm47691, Plagl1, ENSMUSG00000098635, Ltv1, Gm40603, Adgrg6, ENSMUSG00000111888, Abracl, Reps1, Gm48229, Pex7, Rpl32l, Gm5421, Gm47787, ENSMUSG00000094033, Rps12, Gm23130, Gm6884, Stx7, Moxd1,
Gm19801, L3mbtl3, Arhgap18, ENSMUSG00000112610, Echdc1, ENSMUSG00000110830, Gm30698, ENSMUSG00000110986, Hint3, Nkain2, Dse, Tspyl1, Gm47044, Gm38231, ENSMUSG00000110799, ENSMUSG00000111055, ENSMUSG00000085799, Mfsd4b2, Slc16a10, Gm8948, Mettl24, ENSMUSG00000081873, Gm16546, Gm9034, Rps19-ps10,
Nus1, Gm47917, Gm46190, Serinc1, Fabp7, LOC100504180, Lims1, Edar, Mir466j, Sgpl1, Adamts14, Prf1, Gm48077, Gm48086, Eif4ebp2, D830039M14Rik, Sar1a, ENSMUSG00000112581, Tspan15, Ddx21, Gm47257, ENSMUSG00000112901, Mir7215, Nrbf2, Gm47516,
ENSMUSG00000112619, 4930543I11Rik, ENSMUSG00000112273, Gm33979, Cisd1, Ipmk, Gm15398, ENSMUSG00000112686, Bcr, Gstt1, Mif, Mmp11, Chchd10, ENSMUSG00000082234, Gm16220, Gm16222, Mir678, Lss, Slx9, Krtap10-21, Krtap10-20, Gatd3a, Gm47976, Gm47992, ENSMUSG00000065691,
ENSMUSG00000112641, Rrp1, ENSMUSG00000112842, Gm5951, Hacl2, Mir6909, Mier2, Fstl3, Wdr18, Sbno2, Pwwp3a, Dazap1, 2310011J03Rik, Uqcr11, Klf16, Mknk2, Dot1l, Sf3a2, Plekhj1, Amh, Lingo3, Gadd45b, ENSMUSG00000083808, Mir3057, Pip5k1c,
Gm48551, Sirt6, Ankrd24, Zfp873, ENSMUSG00000112110, Nfyb, 1700028I16Rik, ENSMUSG00000088270, Appl2, Platr7, Cry1, Abtb3, Gm1559, Ascl4, Timp3, ENSMUSG00000112115, Pah, Nup37, Parpbp, Gm29807, Nr1h4, Gm47591, Gm47081, Gm47091, Elk3,
Amdhd1, Ccdc38, Metap2, Gm48126, ENSMUSG00000089146, 2310039L15Rik, 5730420D15Rik, ENSMUSG00000112450, Nudt4, ENSMUSG00000117008, ENSMUSG00000094249, Ccer1, Poc1b, Gm48768, Gm48884, ENSMUSG00000112544, Cep290, Tmtc3, ENSMUSG00000098139, Gm47142, Gm47143, Alx1, Slc6a15, Gm48184, ENSMUSG00000104558,
Ppp1r12a, Pawr, 9230102K24Rik, E2f7, Csrp2, Gm5176, Krr1, 1700010J16Rik, Atxn7l3b, ENSMUSG00000097185, Tbc1d15, Tmem19, Zfc3h1, ENSMUSG00000112822, Taf7l2, Kcnmb4os2, Cnot2, Gm31593, Gm32235, Saxo6, 1700064J06Rik, ENSMUSG00000093030, Gm48410, Tbc1d30, Gm48435,
D930020B18Rik, ENSMUSG00000111952, Gm36208, Mirlet7i, ENSMUSG00000112237, Gm4510, 4930484H19Rik, Tspan31, A730063M14Rik, Os9, B4galnt1, Pip4k2c, ENSMUSG00000092593, Lrp1, Stat6, Nab2, ENSMUSG00000112446, Atp5f1b, Snord59a, ENSMUSG00000111947, Rbms2, Gm4556, Gm52965, Cnpy2, Cs,
Gm17201, Esyt1, Gm29585, Cd63, Or6c3b, Or6c216, Gm18755, Sfi1, Gm12735, Inpp5j, Osbp2, Slc35e4, Tcn2, Gm11959, Mtmr3, Nf2, Ap1b1, Gas2l1, Rhbdd3, Emid1, Kremen1, Ankrd48, Dbnl, Pgam2, Polm,
Ddx56, Zmiz2, Ppia, H2az2, Gm24313, ENSMUSG00000065686, Gm11978, ENSMUSG00000082333, Igfbp1, Igfbp3, Hus1, Gm11996, Ikzf1, ENSMUSG00000085652, Ddc, ENSMUSG00000083427, Sec61g, Gm12664, ENSMUSG00000083752, Ppp3r1, C1d, Etaa1, ENSMUSG00000086468, Gm12025, Glns-ps1,
Spred2, Rab1a, Aftph, Vps54, Gm12050, ENSMUSG00000082576, Zrsr1, Usp34, Ahsa2, Gm47279, Dema1, Pus10, Pex13, ENSMUSG00000085167, 4933430M04Rik, ENSMUSG00000032985, ENSMUSG00000084588, Prorsd1, ENSMUSG00000085165, Rtn4, ENSMUSG00000083990, Stc2, Gm38061, 4930524B15Rik, Mpg,
Hbq1a, Stk10, Gm12117, Kcnip1, Kcnmb1, Mir103-1, Gm12127, Ccng1, Gabra1, Pttg1, ENSMUSG00000083662, Pwwp2a, Gm22284, Lsm11, Gm16034, ENSMUSG00000082530, Gm12182, ENSMUSG00000084153, Or2v1, Or2t26, Mapk9, Rasgef1c, Rnf130, Mrnip, Hnrnph1,
Rufy1, Adamts2, Grm6, Clk4, Nhp2, Trappc2b, Sec24a, Jade2, Gm26061, Xtbd1, Skp1, Gm12208, LOC118567943, Hspa4, ENSMUSG00000082271, ENSMUSG00000082380, Gm12224, ENSMUSG00000086039, ENSMUSG00000044751, Slc36a1os, Slc36a1, Mfap3, Fam114a2, Gm24582, Or2ab1,
Gjc2, Arf1, Wnt9a, Zfp867, ENSMUSG00000084145, Flcn, ENSMUSG00000087249, Nt5m, Mir6921, Gm12266, Flii, Kcnj12, Aldh3a1, Mfap4, Sack1g, Ulk2, Akap10, Cenpv, Snord49b, Snord49a, 2410006H16Rik, ENSMUSG00000085762, Lrrc75a, Mmgt2, Tvp23b,
ENSMUSG00000086677, Pmp22, ENSMUSG00000086490, Shisa6, Gm12298, Myh3, Ccdc42, Ccdc42os, Aloxe3, Kdm6bos, Trp53, Sat2, Fxr2, Mpdu1, Mir1934, Senp3, ENSMUSG00000081333, Polr2a, Chrnb1, Fgf11, Plscr3, Eif5a, Alox12e, Alox15, Chrne,
Kif1c, Inca1, Derl2, Mis12, ENSMUSG00000083171, 9230020A06Rik, Gm12325, Gm12326, Gm22927, Aipl1, Slc13a5, ENSMUSG00000086951, Smtnl2, Mybbp1a, ENSMUSG00000105756, Atp2a3, P2rx1, Camkk1, 4732414G09Rik, Tax1bp3, Emc6, Or1e1, Or1e1c, Or1r1, Pafah1b1,
1700016P03Rik, Mir3971, Inpp5k, Rflnb, Nxn, Slc6a4, Mir423, Pipox, Flot2, Mir144, ENSMUSG00000070065, ENSMUSG00000104813, Rpl23a, ENSMUSG00000065676, Gm3948, Aldoc, Slc13a2, Slc46a1, Ccnq, ENSMUSG00000081000, Wsb1, Rab11fip4, Gm23293, Rab11fip4os1, Suz12,
Adap2, Rnf135, Tmem98, ENSMUSG00000109297, Ccl2, Ccl1, Tmem132e, Gm11426, Lig3, Gm11423, Nle1, Unc45b, Slfn1, ENSMUSG00000083161, Rasl10b, Mmp28, ENSMUSG00000065307, Ccl4, ENSMUSG00000085235, Synrg, Lhx1, Lhx1os, Mrm1, Ggnbp2, Myo19,
Pigw, Usp32, Appbp2, Appbp2os, Bcas3, Mir5110, Tubd1, Rps6kb1, ENSMUSG00000098641, ENSMUSG00000104896, Septin4, Gm25968, Vezf1, 4930556N13Rik, Coil, Gm11496, Pctp, LOC118567951, Nme1, Nme1-nme2, Wfikkn2, Ankrd40cl, Cacna1g, Chad, Acsf2,
ENSMUSG00000089404, Dlx4, Dlx4os, Nxph3, Phb1, Mir3063, Igf2bp1, Gm29202, Atp5mc1, Ttll6, ENSMUSG00000078706, Hoxb5, ENSMUSG00000075589, Hoxb3os, Cbx1, Tbx21, ENSMUSG00000047988, 2410003L11Rik, Mir8102, Ppp1r1b, Erbb2, Lrrc3c, Psmd3, ENSMUSG00000085955, Thra,
Nr1d1, Cdc6, Gjd3, Krt222, Gm11940, Krtap1-3, Krtap4-7, Krtap4-16, ENSMUSG00000086688, Krt16, ENSMUSG00000086163, ENSMUSG00000087265, Eif1, Jup, Gm44544, Kat2a, Mir6928, Ezh1, Ccdc200, Pyy, Hdac5, Mir8101, Ubtf, Slc25a39, Fzd2,
Meioc, Adam11, Gfap, Dcakd, Hexim1, Arhgap27, Plekhm1, Lrrc37a, Lrrc37, Wnt9b, Crhr1, Gm11659, ENSMUSG00000086222, Itgb3, ENSMUSG00000081513, Gm11624, Ace, Gh, Scn4a, Smurf2, ENSMUSG00000099125, Nol11, Helz, ENSMUSG00000059706, Cacng1,
Cacng5, ENSMUSG00000086078, ENSMUSG00000084978, Gm11656, Gm15642, Arsg, Slc16a6, Abca9, ENSMUSG00000078251, Grin2c, Mir3968, ENSMUSG00000085651, Gga3, Mrps7, Mir5621, Caskin2, Tsen54, Erln, Recql5, Sap30bp, H3f3b, Mrpl38, Zacn-ps, Sphkos, St6galnac2,
Mxra7, Mfsd11, Snhg20, ENSMUSG00000088529, Mir6516, ENSMUSG00000093083, Gm11734, Tmc6, Tmc8, Tmem235, Mir6933, ENSMUSG00000088119, Gm11748, ENSMUSG00000085059, ENSMUSG00000086547, Gm11752, Endov, A930037H05Rik, Gm11761, Gm47846, Cep131, ENSMUSG00000043993, 0610009L18Rik, Actg1, Fscn2,
Mrpl12, Myadml2, Myadml2os, Notum, Dus1l, Gm11773, Slc16a3, Foxk2, Tbcd, Zfp750, Qtgal, Metrnl, Ptchd3, Gm15643, ENSMUSG00000082947, Dtnb, Dnmt3aos, Gm46332, Ubxn2a, Gm48532, Klhl29, Apob, Gm48898, Gdf7, Gm48076,
Matn3, 1700022H16Rik, Osr1, Gm48792, Rad51ap2, Gm48201, Gm48209, Gm48213, Ddx1, Gm4804, Rock2, Kcnf1, ENSMUSG00000088939, Hpcal1, Gm49326, Gm9229, Gm48636, Gm49379, Asap2, Gm20535, Gm19196, Gm26211, Gm48897, Gm17746, Gm47713,
Gm47799, ENSMUSG00000089583, ENSMUSG00000113544, Gm6989, Sntg2, Gm48100, Dld, Cbll1, Slc26a4, Dus4l, Cog5, Gm48808, Gm25913, Gm47948, Gm9368, Ahr, Gm48236, Gm34047, 9130015A21Rik, Tspan13, Gm18115, Lrrc72, Dgkb, Gm19563, Gm18591,
Gm18939, Lsmem1, Gm17056, Gm47375, Gm47369, Gm26326, Gm33680, ENSMUSG00000111984, 1810007C17Rik, Gm7481, Gm40418, Prkd1, Coch, Strn3, Ap4s1, Gm47399, Dtd2, 1700031P21Rik, ENSMUSG00000064489, ENSMUSG00000064663, Gm47488, ENSMUSG00000070192, Egln3, ENSMUSG00000088386, ENSMUSG00000093322,
ENSMUSG00000096349, ENSMUSG00000112348, Nkx2-9, Slc25a21, ENSMUSG00000112911, ENSMUSG00000097443, Gm29809, Gm7745, Gm48358, ENSMUSG00000058933, Gm527, Fkbp3, Gm47869, ENSMUSG00000113501, Gm47989, Gm7868, Vcpkmt, ENSMUSG00000114005, Gm7985, Six4, Gm8075, Gm9544, Esr2, Hspa2, 4930426I24Rik,
Plekhg3, Mir5135, AI463170, Rab15, ENSMUSG00000093114, Gm25926, ENSMUSG00000111932, Plek2, Tmem229b, Plekhh1, Gm8275, ENSMUSG00000044062, Plekhd1, Gm17191, ENSMUSG00000084705, 1700085C21Rik, Dcaf4, Zfyve1, Rbm25, Gm47748, Riox1, Gm26571, Gm40474, Vsx2, Vrtn,
Syndig1l, Fcf1, Arel1, Rps6kl1, Nek9, ENSMUSG00000113249, Esrrb, ENSMUSG00000091942, ENSMUSG00000088403, Gm6566, Gm48577, Gm54546, Gm6190, Gm37980, Gm2139, Gm8378, Flrt2, Gm47395, Gm25486, Gm26839, Efcab11, Gm48381, Gm48586, Gm48585, ENSMUSG00000097160,
Ccdc88c, Kif4-ps, Rin3, Golga5, Gm47166, Gm47267, Serpina16, Serpina1f, Serpina3j, Dicer1, Clmn, Tcl1b1, D430019H16Rik, Vrk1, 4933406K04Rik, ENSMUSG00000083861, Gm16087, 4930465M20Rik, Yy1, Gm34220, ENSMUSG00000113306, Gm34081, Mir377, Mir410, Mir369,
Mir412, Mir541, ENSMUSG00000093089, Mir409, Gm34667, Gm34785, Gm6988, Gm47195, Gm35558, Dync1h1, Gm48630, Traf3, 4930595D18Rik, Exoc3l4, ENSMUSG00000097081, Gm40578, Ckb, Gm15996, Klc1, Zfyve21, Xrcc3, ENSMUSG00000113926, Aspg, Pld4, Ahnak2,
ENSMUSG00000097476, Btbd6, Gm38203, Gm37722, ENSMUSG00000076676, Vipr2, Ncapg2, D430020J02Rik, Ptprn2, ENSMUSG00000089482, D230030E09Rik, Gm18032, ENSMUSG00000092720, Gm18783, Gm47813, Gm48010, Pitrm1, Gm48251, Wdr37, Gm48374, Gm48825, Gm48890, Gm47401, Chrm3, Actn2,
Gm18856, Gm48017, Stard3nl, Gm42683, Zkscan3, ENSMUSG00000105238, Mir1983, H2bc11, H2ac11, ENSMUSG00000105433, Vmn1r201, Gm11307, Gm11313, Vmn1r216, Vmn1r217, Vmn1r220, H2ac10, ENSMUSG00000105109, H3c6, H3c4, ENSMUSG00000105924, Gm11338, Aldh5a1, ENSMUSG00000086448, Prl7a2,
Gm11368, ENSMUSG00000087276, Foxf2, ENSMUSG00000098266, ENSMUSG00000085770, Serpinb1-ps1, Serpinb6c, Psmg4, ENSMUSG00000088573, Gm6129, Pxdc1, Gm40910, Gm22126, Gm48707, Cdyl, Gm48706, Ppp1r3g, Gm18643, ENSMUSG00000114665, Gm47751, Snrnp48, Gm47991, ENSMUSG00000114638, Bloc1s5, Gm47400,
ENSMUSG00000114300, Gm47061, Gm48107, Sycp2l, Elovl2, Gm48571, Gm48570, ENSMUSG00000100071, Gm15809, Gfod1, Sirt5, Gm27007, ENSMUSG00000088203, Mylip, Cap2, ENSMUSG00000114752, Gm48250, Nhlrc1, Gm48581, 4930471G24Rik, 4931429P17Rik, Fam120a, Fbxw17, Spin1, Nxnl2,
ENSMUSG00000091383, ENSMUSG00000106200, S1pr3, Cks2, Gm22806, Uimc1, Gm17617, Nsd1, Gm47816, Prelid1, Grk6, Dbn1, Ddx46, Pcbd2, Gm10782, Fbxl21, Gm48176, Spock1, Idnk, Gm48295, Gm48441, Hnrnpk, Rmi1, ENSMUSG00000114200, Golm1,
Gas1, ENSMUSG00000096874, Gm3325, Gm47418, Gm7695, 1810034E14Rik, Gm47191, Gm47263, Uqcrb, Ramacl, Zfp708, Gm28557, Zfp729b, Gm26875, Fastkd3, Mtrr, Gm37122, Gm20288, Gm3772, 8030423J24Rik, Irx4, Ndufs6, Slc6a18, Slc12a7, Gm8062,
Nkd2, Zdhhc11, ENSMUSG00000113274, Slc9a3, Exoc3, Lrrc14b, Gm47435, Pcsk1, Gm24163, Rhobtb3, Arsk, Skic3, Gm48254, 9330111N05Rik, Gm4211, Adgrv1, Polr3g, Mblac2, ENSMUSG00000114372, Rasa1, Gm34585, ENSMUSG00000089972, Gm29680, Rps23, A830009L08Rik,
ENSMUSG00000082488, Ankrd34b, ENSMUSG00000090907, Zfyve16, Spz1, Serinc5, Thbs4, Mtx3, Gm4814, Cmya5, Gm18960, Gm30155, Gm32351, Snora47, Aggf1, F2rl1, Gm48730, F2r, ENSMUSG00000100475, Fam169a, Hexb, Btf3, Gm9828, Gm48049, ENSMUSG00000093116,
ENSMUSG00000114689, H2bl1, Gm47158, ENSMUSG00000103545, Marveld2, ENSMUSG00000114759, Erbin, Trim23, ENSMUSG00000045609, ENSMUSG00000109853, ENSMUSG00000086201, Mier3, Setd9-ps, Gm15287, Map3k1, ENSMUSG00000088991, Mir449a, Mir449b, Gm47464, Gm47891, ENSMUSG00000089436, Gm47914, Gm17158, Gm17047, Gm3727,
Gm3739, Gm8396, Dnase1l3, Pxk, Kctd6, Hmgb3-ps, Fhitos, Gm48602, Gm48239, Sntn, B230110C06Rik, Ube2e2, Gm7371, Kcnk16, ENSMUSG00000114937, Anxa7, Sec24c, Pofut4, ENSMUSG00000114875, ENSMUSG00000114352, Zfp503, ENSMUSG00000114205, ENSMUSG00000114967, Gm17105, Polr3a,
Rps24, Gm26660, Ppif, ENSMUSG00000114922, Arhgef3, Erc2, Gm35217, Gm48058, Gm47570, Prkcd, ENSMUSG00000114553, Stimate, Mustn1, ENSMUSG00000077212, Gm24916, Pbrm1, Gnl3, ENSMUSG00000090305, Uqcc5, Sh3bp5, Eaf1, Mettl6, Hacl1, Btd, Gm49387,
Ncoa4, Timm23, Parg, Ercc6, Fam170b, Vstm4, Gm7734, Mapk8, Gm26228, Rpl23a-ps3, Gm49168, Gm49012, Wapl, ENSMUSG00000115007, Gm49032, Grid1, ENSMUSG00000114766, ENSMUSG00000114848, Gm5205, Prxl2a, Gm17155, Gm49364, Gm49194, ENSMUSG00000115209, Gm15217,
Gm15222, Cgrrf1, ENSMUSG00000061510, ENSMUSG00000115100, ENSMUSG00000115410, Gm49150, Mapk1ip1l, ENSMUSG00000114977, Dlgap5, Gm48986, Gm6498, Otx2os1, Gm49153, Ccdc198, Gm48940, Gm8417, Gm49038, Rnase9, Rnase11, Gm17078, Arhgef40, Tox4, Rab2b, Trav14n-3, Gm43434,
Traj53, Traj55, Traj54, Traj35, Traj34, Traj4, ENSMUSG00000115270, ENSMUSG00000096030, 4931414P19Rik, Cdh24, Gm17606, Efs, Zfhx2, Thtpa, Ap1g2, Gm23596, Carmil3, Psme1, Rnf31, Psme2, Irf9, Rec8, Tgm1, Rabggta, Dhrs1,
Nop9, ENSMUSG00000114303, ENSMUSG00000114392, Rnf17, ENSMUSG00000089170, Gm16573, Btf3-ps18, Gjb2, Il17d, Eef1akmt1, 1700039M10Rik, Xpo4, Cdadc1, Nup58, Kpna3, Dleu2, ENSMUSG00000097997, ENSMUSG00000098626, Serpine3, Wdfy2, Mir8098, Gata4, Mtmr9, Msra, Kif13b,
ENSMUSG00000114658, Pnoc, Ccdc25, Dpysl2, Gm5464, Bnip3l, 1700120O09Rik, 4930438E09Rik, Dock5, Nkx2-6, ENSMUSG00000092499, R3hcc1, Pebp4, ENSMUSG00000114446, Egr3, Reep4, 2410012E07Rik, Mir687, Gm49164, ENSMUSG00000104689, Gm4285, Rps2-ps6, ENSMUSG00000115143, 4930431P22Rik, Gm49001,
ENSMUSG00000092272, Vwa8, Gm49028, Mtrf1, Kbtbd6, Gm49042, Gm49060, ENSMUSG00000089120, Gm33525, Klf5, Gm41230, ENSMUSG00000115319, Commd6, Uchl3, ENSMUSG00000088971, Mir5130, Kctd12, Gm34643, Fbxl3, Gm4654, 4930432J09Rik, Pou4f1, ENSMUSG00000115247, ENSMUSG00000115548, 4930449E01Rik,
Gm48970, Rpl27a-ps2, Gm20127, 4930505G20Rik, Gpc6, Tgds, ENSMUSG00000077661, Cldn10, Uggt2, Gm16835, ENSMUSG00000084476, ENSMUSG00000115835, Ipo5, Farp1, Tm9sf2, ENSMUSG00000085615, Zic5, Rimoc1, Gm2093, Ptger4, Gm49093, Rictor, Nup155, Gm37310, Gm5210,
Nadk2, Lmbrd2, Skp2, Rai14, 4930556M19Rik, Adamts12, ENSMUSG00000103130, Gm49114, ENSMUSG00000084873, Gm49162, Gm38234, Hnrnpa1l2-ps2, ENSMUSG00000115047, Gm49729, ENSMUSG00000115607, Gm23903, Gm49278, ENSMUSG00000055416, Ankrd33b, Marchf6, Matn2, Gm22208, ENSMUSG00000088786, Gm22979, Polr2k,
ENSMUSG00000115811, ENSMUSG00000115715, ENSMUSG00000105494, Ubr5, Gm49312, Azin1, Dcstamp, Gm16294, Abra, Angpt1, Ebag9, Gm26063, Eif3h, Rad21, Gm41322, Med30, Mtbp, Mrpl13, Ntaq1, Fbxo32, Klhl38, Ndufb9, Tatdn1, Lratd2, D030024E09Rik,
Gm37947, Gsdmcl1, Gm21798, Gm17035, Kcnk9, Ptk2, Gm49066, Dennd3, Slurp2, Lynx1, Ly6i, Gm28117, Zfp41, ENSMUSG00000099034, Naprt, Gfus, Mir1942, Mir6953, Exosc4, Scx, Fbxl6, Vps28, Tonsl, Arhgap39, 1110038F14Rik,
Myh9, Gm22107, Tmprss6, Il2rb, Gm49490, Sstr3, Card10, Cdc42ep1, ENSMUSG00000097085, Nol12, ENSMUSG00000116287, Gm25072, Tmem184b, Csnk1e, Dmc1, Tomm22, Gm49520, Josd1, Sun2, Gm16576, Nptxr, ENSMUSG00000115962, LOC139637971, Rps19bp1, Gm19141,
Mrtfa, 4930483J18Rik, Slc25a17, Rbx1, Ep300, ENSMUSG00000080527, ENSMUSG00000103520, Gm22067, ENSMUSG00000092325, ENSMUSG00000069439, Desi1, Mir33, Tnfrsf13c, Cyp2d40, Gm20324, ENSMUSG00000116416, Pnpla3, Parvb, Gm20556, Gm6847, Gm19277, Gramd4, ENSMUSG00000089680, ENSMUSG00000088357, ENSMUSG00000093261,
Panx2, Selenoo, Tubgcp6, Mapk11, Mir7118, Tymp, ENSMUSG00000086602, Kif21a, Redic1, Lrrk2, Zcrb1, Pphln1, LOC100043315, Arid2, Slc38a1, Slc48a1, Pfkm, Zfp641, Or8s10, Lmbr1l, Tuba1c, Aqp5, Gpd1, Gm21917, Larp4,
ENSMUSG00000100084, Letmd1, ENSMUSG00000097827, 1110013H19Rik, ENSMUSG00000097093, Mir6961, Galnt6, Tmdd1, AU021063, Atg101, Krt80, ENSMUSG00000115983, Krt71, Gm49434, Eif4b, Tns2, Zfp740, Sp7, Pcbp2, Npff, ENSMUSG00000052414, Atf7, Hoxc5, Cmarr, Mir6963,
Naa60, Gm20695, Dnase1, ENSMUSG00000084790, Crebbp, Pam16, Gm15859, Cdip1, Gm16861, Sec14l5, Nagpa, Mir6364, ENSMUSG00000087168, Gm26159, Carhsp1, Usp7, Atf7ip2, Dexi, ENSMUSG00000087384, Rmi2, Snn, ENSMUSG00000076258, Gspt1, Mir1945, 2310015D24Rik,
Bfar, Pphln1-ps1, Bmerb1, Ifitm7, ENSMUSG00000083536, Nde1, Marf1, Snai2, ENSMUSG00000116324, Vpreb1a, Ube2l3, Thap7, Gm49785, Slc7a4, Gm18335, Gsc2, Vpreb1b, Prodh, Txnrd2, Gm43388, Map6d1, ENSMUSG00000116913, Vwa5b2, Gm49748, Ece2,
Eif4g1, Polr2h, Gm49750, Gm16863, Map3k13, 1300002E11Rik, ENSMUSG00000117327, Gm49515, Sst, Bcl6, Gm37419, A230028O05Rik, Cldn16, Mb21d2, Gm49636, 4632428C04Rik, Gm18237, Dlg1, Pak2, Bex6, Gm25848, Muc20, Gm23916, Snx4, Umps,
Gm15829, 1700119H24Rik, Hacd2, ENSMUSG00000116840, 1600019K03Rik, Fam162a, Mix23, Gm49664, ENSMUSG00000116821, ENSMUSG00000083420, Stxbp5l, Gm46559, ENSMUSG00000084602, Poglut1, Arhgap31, Gm36742, ENSMUSG00000098665, ENSMUSG00000116990, Naa50, Rmp64, Cd200r1, Phldb2, ENSMUSG00000118485, Gm49770, Gm18694,
Bbx, G730013B05Rik, Gm8881, Gm26369, Senp7, Filip1l, Dcbld2, ENSMUSG00000086827, Gpr15, Gm52985, ENSMUSG00000116962, Stx19, Pros1, Vgll3, Gm49635, Gm49648, Gbe1, Gm49666, Robo1, Gm49678, Rbm11, ENSMUSG00000092693, Gm45029, Usp25, Gm37241,
ENSMUSG00000102562, Gm49590, Ncam2, Gm26153, Ltn1, Cct8, B130034C11Rik, ENSMUSG00000116885, Krtap15-1, Krtap14, ENSMUSG00000048643, Krtap20-1, Krtap6-2, Krtap8-1, ENSMUSG00000116553, Gm49704, Hunk, Eva1c, Gm49611, Ifnar2, ENSMUSG00000116782, ENSMUSG00000087190, Kcne2, Morc3, ENSMUSG00000116927,
Chaf1b, Gm49617, ENSMUSG00000116822, Kcnj6, Gm49953, Hmgn1, Sh3bgr, Bace2, ENSMUSG00000116929, Mx2, ENSMUSG00000044697, Gm25909, ENSMUSG00000116941, Gm49797, Gm7043, ENSMUSG00000116813, Tmem242, Serac1, Gtf2h5, Gm5491, Gm49806, Gm8492, Gm34684, Gm24794, Slc22a2,
ENSMUSG00000117061, Acat2, Smok2a, Gm49121, ENSMUSG00000101361, Rgmb, Gm6705, Mir99b, ENSMUSG00000092799, Mirlet7e, Mir125a, Spaca6, Gm5092, Zfp53, Zfp944, Zfp758, Zscan10, Paqr4, Flywch1, Gm16275, Flywch2, Prss41, Prss27, Amdhd2, Atp6v0c,
Tbc1d24, ENSMUSG00000085185, Ntn3, Abca3, Rab26, ENSMUSG00000117423, Ndufb10, Mrps34, Eme2, Mapk8ip3, Jpt2, Cramp1, ENSMUSG00000117437, Gm50026, Sox8, ENSMUSG00000096451, Haghl, Ccdc78, Antkmt, Wfikkn1, Prr35, Decr2, Nme4, ENSMUSG00000049124, Mrpl28,
Neurl1b, Gm17382, Kifc5b, Phf1, Cuta, Itpr3, Uqcc2, Lemd2, Gm10505, ENSMUSG00000087387, Gm49804, Snrpc, ENSMUSG00000085521, Tead3, Armc12, Gm41506, Clps, Kctd20, ENSMUSG00000117080, Trp53cor1, ENSMUSG00000067575, Cpne5, ENSMUSG00000117592, Pim1, Gm26885,
Rnf8, ENSMUSG00000098374, ENSMUSG00000117376, Cmtr1, Gm22327, Gm50018, Dnah8, ENSMUSG00000117760, Gm50249, ENSMUSG00000089622, Tff2, Tmprss3, ENSMUSG00000093323, Gm50000, Gm30571, Notch3, Brd4, Gm26549, Cyp4f16, Zfp811, Gm26693, Phf8l, Zfp414, Angptl4, Gm50333,
Agpat1, Egfl8, Tnxb, Zbtb12, C2, Sapcd1, ENSMUSG00000096022, Ddah2, D17H6S53E, Gm20522, Apom, Ltb, Mir6973a, Gm16181, H2-D1, 2300002M23Rik, Tubb5, H2-T13, H2-M1, Or1o3, Or14j9, Or14j6, ENSMUSG00000095880, 9130008F23Rik, Tnfrsf21,
Supt3, ENSMUSG00000096425, Tmem151b, Gm17080, 4930542M03Rik, Gm5093, Ttbk1, Srf, ENSMUSG00000096361, Tomm6os, Gm15556, Gm20596, Treml2, Gm22978, Gm49901, Kcnh8, Gm27217, Gm9210, Sgo1, 1700025K24Rik, Pot1b, Yju2, Gm16712, Shd, Sema6b,
Dpp9, Kdm4b, Znrf4, Rpl36, Lonp1, Fut4-ps1, Nrtn, Pspn, Khsrp, Slc25a41, Gm17168, Tnfsf9, Gm11110, Pdzph1, Gm49853, Efna5, ENSMUSG00000093051, Man2a1, Gm49865, ENSMUSG00000092908, Vapa, Gm49871, ENSMUSG00000117335, ENSMUSG00000117296, Gm17891,
Gm49933, Gm49937, ENSMUSG00000087829, L3mbtl4, 2410021H03Rik, ENSMUSG00000073374, Gm20703, Myl12b, Ndc80, Mettl4-ps1, Alk, ENSMUSG00000098193, Ypel5, Lbh, Srd5a2, Gm49882, Spast, Nlrc4, Gm50021, Ltbp1, Gm26124, Heatr5b, Gpatch11, Rmdn2, Gm49985,
Gm6552, Sos1, Abcg8, Lrpprc, 1110020A21Rik, Tmem247, Pigf, Cript, Socs5, ENSMUSG00000095035, Ttc7, 4833418N02Rik, 0610012D04Rik, ENSMUSG00000117369, Gtf2a1l, Lhcgr, Fshr, 4933400B14Rik, Gm27039, Gm1976, Bambi, Zfp438, Kif5b, ENSMUSG00000117519, Epc1,
Mir1893, Gm28529, Mkx, ENSMUSG00000117356, Mpp7, Gm50027, ENSMUSG00000088996, ENSMUSG00000084693, Rbbp8, Gm50069, Cables1, ENSMUSG00000097440, Npc1, Gm16072, Lama3, ENSMUSG00000099663, ENSMUSG00000088342, Gm50095, Ss18, Dsg3, ENSMUSG00000117627, Dsg2, Trappc8, Klhl14, 4930426D05Rik,
Ccdc178, Gm7788, ENSMUSG00000117504, Galnt1, ENSMUSG00000084537, Pik3c3, Gm7930, Sft2d3, Lims2, Gm49966, ENSMUSG00000097363, Bin1, ENSMUSG00000097413, Gm25826, Epb41l4aos, Gm23639, Gm22788, Gm24432, Gm10548, Sil1, Gm50149, ENSMUSG00000100320, Gm41693, C330008A17Rik, 4930471G03Rik,
Ankhd1, E230025N22Rik, ENSMUSG00000095604, Pcdhac1, ENSMUSG00000102827, Pcdhgc3, Pcdhgc4, Diaph1, Fchsd1, Pcdh12, Spry4, ENSMUSG00000118257, ENSMUSG00000117745, Prelid2, Tcerg1, Spink14, Kcnn2, ENSMUSG00000118074, Ccdc112, Lvrn, ENSMUSG00000117411, Commd10, ENSMUSG00000117588, ENSMUSG00000086600, Hsd17b4,
Gm27026, Zfp474, Ppic, 9330117O12Rik, ENSMUSG00000118141, ENSMUSG00000080671, Phax, Aldh7a1, C330018D20Rik, Prrc1, Gm19519, Fbn2, Chsy3, Gm4841, Iigp1, Smim3, Dctn4, Ndst1, Arsi, Slc6a7, Arhgef37, Mir143, Fbxo38, Spink10, Gm36368,
Apcdd1, Gm50128, Napg, Piezo2, Gm50106, ENSMUSG00000118375, Atp8b1, Gm50354, Gm50353, ENSMUSG00000118045, Gm22567, Gm50247, ENSMUSG00000117992, Gm50115, Gm50174, Gm50118, Gm50154, Gm9926, Gm50160, Impa2, Tubb6, Afg3l2, Psmg2, Cep76, Seh1l,
Gm26910, Cep192, 4930549G23Rik, Ldlrad4, ENSMUSG00000117811, Mir6356, ENSMUSG00000084948, ENSMUSG00000086824, Rab27b, Mbd2, Gm8934, Smad4, Gm32548, Elac1, Ska1, Gm5690, Gm26202, Ctif, Smad2, Ark2c, Epg5, Adnp2, Gm47272, Gm50291, Gm50297,
Galr1, Zfp236, ENSMUSG00000118156, Gm50420, Neto1, Tmx3, Gm7798, Tesmin, Kmt5b, Chka, ENSMUSG00000082848, Ndufs8, Aldh3b1, Tbx10, ENSMUSG00000024869, Gm16312, Nudt8, 4833408A19Rik, Coro1b, ENSMUSG00000097233, Kdm2a, Rhod, A930001C03Rik, Syt12, Pcx,
Lrfn4, Top6bl, Rbm14, Gm21992, Peli3, Tmem151a, ENSMUSG00000098803, Cst6, Ctsw, Snx32, Ovol1, ENSMUSG00000117861, Rnaseh2c, Ehbp1l1, Gm16538, Ltbp3, Scyl1, Pola2, Cdca5, Zfpl1, Snx15, Men1, Map4k2, Ccdc88b, Kcnk4,
Nudt22, Trpt1, Flrt1, Atl3, Lgals12, Taf6l, Zbtb3, Ubxn1, Ganab, B3gat3, Fads3, Tmem258, Myrf, Gm50268, Sdhaf2, Cpsf7, Vwce, Vps37c, Slc15a3, Ccdc86, Gm5511, Ms4a6b, Mir6994, ENSMUSG00000108947, ENSMUSG00000118093,
Or5an1b, Fam111a, Gm4952, Or5b21, Or5b98, Or5b100, Or5b110, Prune2, Gcnt1, Pcsk5, ENSMUSG00000076305, Ostf1, Nmrk1, Carnmt1, ENSMUSG00000047168, Gda, C330002G04Rik, Mir1192, Gm50422, Pgm5, Gm34432, Dmrt1, Dmrt3, Dmrt2, 2610016A17Rik,
Gm35438, ENSMUSG00000090737, Plpp6, Ermp1, Ranbp6, Gm26046, Uhrf2, Gldc, Dkk1, Sgms1, Rpl9-ps6, Pten, ENSMUSG00000117664, Gm29946, Gm50239, Gm18425, Mir1950, Htr7, Rpp30, Gm32081, Gm50147, Pcgf5, Gm47735, ENSMUSG00000087579, A330032B11Rik,
Marchf5, Cpeb3, Gm38345, Cep55, ENSMUSG00000069554, Pde6c, Gm42723, Pdlim1, Tll2, Zdhhc16, Exosc1, Cnnm1, Gm47936, Cutc, Cox15, Gm24400, Erlin1, Cwf19l1, Scd3, Scd1, Sec31b, Hif1an, ENSMUSG00000117823, Pax2, Slf2,
Lbx1, Pprc1, Nolc1, Pitx3, Nfkb2, 4833438C02Rik, Wbp1l, Cyp17a1, Gm6967, Borcs7, Ina, Taf5, ENSMUSG00000098916, Gm26629, AA387883, Gm36339, Gm50402, Pdcd4, Adra2a, ENSMUSG00000099746, Plekhs1, Afap1l2, 4930449E18Rik, Gm50270, Trub1,
6720468P15Rik, Vax1, Slc18a2, Gm29261, Emx2, Emx2os, Cacul1, Nanos1, Eif3a, Dennd10, Prdx3, ENSMUSG00000117951, Nmt2, ENSMUSG00000083378, Bend7, Proser2, Rbm17, Rsu1, Gm13270, St8sia6, ENSMUSG00000076950, ENSMUSG00000086340, ENSMUSG00000082943, ENSMUSG00000109733, Ptf1aos

Transcription factor: Rfx1 (regulatory factor X, 1 (influences HLA class II expression))
